Pycnodysostosis
Homo sapiens, Enrichr library Rare Diseases AutoRIF Gene Lists

Set type: genes associated with a disease
Resource: https://amp.pharm.mssm.edu/geneshot/

Genes (55):
SYK CLCN7 NFATC1 LRP5 SRM G6PD SOX9 EDAR CA2 CLC ECM1 AFM CALCR CDKN2D IDE TNFRSF11A HP CCR1 EDARADD AGA FES PTH CD14 COL1A1 TFEC
MSC ERF ETS2 TFE3 COL1A2 C3 MITF MCL1 TFEB CEACAM5 TNFRSF11B ADO CDKN1A CCS CTSK TNC EDA TCIRG1 GPR68 PHEX ALPL SPARC ATP6V0D2 PLS3 MAL
ITGB3 FGFR3 C2 TNF IL6R
